Organism: Homo sapiens
Source: miEAA, NPInter precursor

microRNAs (1):
- hsa-mir-98

microRNA set: ZDHHC18
